Organism: Drosophila melanogaster
Source: Gene Ontology annotations
Aspect: cellular component
Evidence codes: IBA biological aspect of ancestor; IDA direct assay; IEA electronic annotation; ISS sequence or structural similarity; NAS non-traceable author statement

Genes annotated directly (12):
- DCTN4-p62: part of, NAS PMID:22726940; IEA; IBA
- cpa (capping protein alpha): part of, NAS PMID:22726940
- Arp1 (Actin-related protein 1): part of, NAS PMID:22726940; IBA
- DCTN6-p27: part of, NAS PMID:22726940; IEA; IBA
- DCTN2-p50: part of, NAS PMID:22726940; IEA; ISS; IBA
- Lis-1 (Lissencephaly-1): part of, IDA PMID:16107559
- Arp10 (Actin-related protein 10): part of, NAS PMID:22726940; IBA; ISS PMID:12857853
- Dred (Dctn1-related): part of, NAS PMID:22726940; ISS
- DCTN3-p24: part of, NAS PMID:22726940; IEA; IBA; ISS PMID:12857853
- DCTN5-p25: part of, NAS PMID:22726940; IBA
- cpb (capping protein beta): part of, NAS PMID:22726940; ISS PMID:12857853
- DCTN1-p150: part of, NAS PMID:22726940; ISS

GO term: dynactin complex
A 20S multiprotein assembly of total mass about 1.2 MDa that activates dynein-based activity in vivo. A large structural component of the complex is an actin-like 40 nm filament composed of actin-related protein, to which other components attach.
Identifier: GO:0005869
Parent terms: is a microtubule associated complex; part of actin cytoskeleton
